# Uncombable Hair Syndrome 3

Organism: Homo sapiens
Source: Rat Genome Database disease ontology annotations
Evidence codes: IAGP association of genotype and phenotype

Genes annotated directly (1):
- TCHH (trichohyalin): IAGP from ClinVar; IAGP from OMIM; IAGP from ClinVar PMID:25741868

Identifier: DOID:9003784
Synonyms: UHS3
Parent terms: is a Uncombable Hair Syndrome
